# Z-PRO-PROLINAL

Organism: Homo sapiens
Source: Probes & Drugs

Targets (7):
- ALDH1A1 (aldehyde dehydrogenase 1 family member A1): biochemical pActivity 5.1
- FFP: biochemical pActivity 4.25
- PREP (prolyl endopeptidase): inhibitor; covalent; biochemical pActivity 8.37
- PCY1: inhibitor; covalent
- MAPT (microtubule associated protein tau): biochemical pActivity 4.7
- F1PEP1: biochemical pActivity 9.1
- CELA1 (chymotrypsin like elastase 1): biochemical pActivity 7.29
